Organism: Caenorhabditis elegans
Source: WormBase phenotype annotations

Genes whose perturbation gives this phenotype (236):
- tkt-1 (transketolase): (RNAi) WBPaper00005654
- T14B4.3: (RNAi) WBPaper00005654
- pars-2: (RNAi) WBPaper00004402
- F45E6.1: (RNAi) WBPaper00005654
- mup-4: (RNAi) WBPaper00040284
- calu-1: (RNAi) WBPaper00005654
- snap-1: (RNAi) WBPaper00005654
- F37B12.3: (RNAi) WBPaper00005654
- Y37H9A.5: (RNAi) WBPaper00005654
- fat-6 (Delta(9)-fatty-acid desaturase fat-6): (RNAi) WBPaper00005654; (RNAi) WBPaper00027707
- fath-1: (RNAi) WBPaper00004402
- dpy-10: (RNAi) WBPaper00040284
- wrn-1: (RNAi) WBPaper00024206
- vab-10: (RNAi) WBPaper00040284
- asg-2: (RNAi) WBPaper00005654
- F25H2.4: (RNAi) WBPaper00004402
- ifa-3: (RNAi) WBPaper00040284
- pod-2: (RNAi) WBPaper00005654
- rab-10: (RNAi) WBPaper00004402
- icd-1: (RNAi) WBPaper00005654
- lpd-3: (RNAi) WBPaper00004402
- E03H4.8: (RNAi) WBPaper00004402
- pbs-3 (Proteasome subunit beta type-3): (RNAi) WBPaper00005654
- cct-6: (RNAi) WBPaper00005654
- let-607: (RNAi) WBPaper00024497
- cchl-1: (RNAi) WBPaper00005654
- Y47G6A.9 (DNA-directed RNA polymerase III subunit): (RNAi) WBPaper00004402; (RNAi) WBPaper00036429
- spt-5: (RNAi) WBPaper00005654
- T23B12.13: (RNAi) WBPaper00005654
- pyr-1: (allele) WBPaper00031153
- algn-2: (RNAi) WBPaper00005654
- egl-19: (RNAi) WBPaper00005654
- npr-35: (RNAi) WBPaper00037595
- uaf-2: (RNAi) WBPaper00005654
- linc-74 (ncRNA): (RNAi) WBPaper00005654
- T09A5.5: (RNAi) WBPaper00005654
- mtch-1: (RNAi) WBPaper00005654
- ceh-6: (RNAi) WBPaper00006395
- ints-7: (RNAi) WBPaper00005654
- F55F10.1: (RNAi) WBPaper00005654
- ost-1: (RNAi) WBPaper00003285
- apa-2: (RNAi) WBPaper00005654
- C17C3.5: (RNAi) WBPaper00005654
- F10E7.6: (RNAi) WBPaper00005654
- psd-1: (RNAi) WBPaper00005654
- Y38E10A.24: (RNAi) WBPaper00005654
- elt-2: (RNAi) WBPaper00005654
- Y48B6A.13: (RNAi) WBPaper00005654
- pdha-1: (RNAi) WBPaper00005654
- dohh-1: (RNAi) WBPaper00005654; (RNAi) WBPaper00036429
- Y51H7BR.t1: (RNAi) WBPaper00005654
- Y51H7BR.8: (RNAi) WBPaper00005654
- saps-1: (RNAi) WBPaper00005654
- ifo-1: (RNAi) WBPaper00005654
- T21B10.3: (RNAi) WBPaper00005654
- bcs-1: (RNAi) WBPaper00005654
- srg-69: (RNAi) WBPaper00005654
- sbp-1 (Processed sterol regulatory element binding protein sbp-1): (RNAi) WBPaper00005654; (RNAi) WBPaper00027707; (RNAi) WBPaper00035503
- tag-297: (RNAi) WBPaper00005654
- Y71F9AM.7: (RNAi) WBPaper00004402
- dpy-2: (RNAi) WBPaper00040284
- hmgr-1: (RNAi) WBPaper00005654
- osm-7: (RNAi) WBPaper00005654
- swsn-3: (RNAi) WBPaper00005654
- snpc-1.1: (RNAi) WBPaper00005654
- copb-1: (RNAi) WBPaper00005654
- rpl-35A: (RNAi) WBPaper00005654
- C47E12.2: (RNAi) WBPaper00005654
- C16A11.4: (RNAi) WBPaper00005654; (RNAi) WBPaper00036429
- dct-18: (RNAi) WBPaper00005654
- Y71H2AM.20 (Serine/threonine-protein phosphatase 2A activator): (RNAi) WBPaper00005654
- sart-3: (RNAi) WBPaper00005654
- puf-9 (PUM-HD domain-containing protein): (RNAi) WBPaper00005654
- snr-7: (RNAi) WBPaper00004402
- din-1: (allele) WBPaper00024451
- prx-5: (RNAi) WBPaper00005654
- laat-1: (RNAi) WBPaper00005654
- T14B4.19: (RNAi) WBPaper00040284
- rheb-1: (RNAi) WBPaper00005654
- nhr-25: (RNAi) WBPaper00005654
- ZK1236.9: (RNAi) WBPaper00005654
- npp-21: (RNAi) WBPaper00005654
- cyl-1: (RNAi) WBPaper00005654; (RNAi) WBPaper00036429
- syx-5 (Putative syntaxin-5): (RNAi) WBPaper00005654
- M57.2: (RNAi) WBPaper00005654
- adt-2 (A disintegrin and metalloproteinase with thrombospondin motifs adt-2;Peptidase M12B domain-containing protein): (RNAi) WBPaper00005654
- gss-1: (RNAi) WBPaper00005654
- ndx-4: (RNAi) WBPaper00005654
- glrx-5: (RNAi) WBPaper00005654
- nmt-1: (RNAi) WBPaper00005654
- T27F6.6: (RNAi) WBPaper00004402
- apl-1: (RNAi) WBPaper00005654
- gfm-1: (RNAi) WBPaper00005654
- vha-5: (RNAi) WBPaper00005654
- clr-1: (allele) WB:WBVar00144275; (RNAi) WBPaper00005654
- prx-12: (RNAi) WBPaper00005654
- let-767: (RNAi) WBPaper00005654
- F23F1.5: (RNAi) WBPaper00005654
- crb-1: (RNAi) WBPaper00040284
- F10E7.5: (RNAi) WBPaper00005654
- pept-1: (RNAi) WBPaper00005654; (RNAi) WBPaper00006186
- flr-1: (RNAi) WBPaper00005654
- F26E4.14: (RNAi) WBPaper00004402
- eas-1: (RNAi) WBPaper00005654
- hut-1: (RNAi) WBPaper00032977
- cdgs-1: (RNAi) WBPaper00005654
- F53G12.18 (Nematode cuticle collagen N-terminal domain-containing protein): (RNAi) WBPaper00004841
- klo-2: (RNAi) WBPaper00037595
- npp-2: (RNAi) WBPaper00004402; (RNAi) WBPaper00004509
- cytb-5.1: (RNAi) WBPaper00005654
- C52E4.7: (RNAi) WBPaper00036429
- Y54G11A.17: (RNAi) WBPaper00005654
- cogc-3: (RNAi) WBPaper00004402
- hel-1: (RNAi) WBPaper00005654
- let-725: (allele) WB:WBVar00144875
- mrps-18.C: (RNAi) WBPaper00005654
- eps-8: (RNAi) WBPaper00005654
- lam-1: (RNAi) WBPaper00005654
- hpo-34: (RNAi) WBPaper00005654
- pan-1: (RNAi) WBPaper00005654
- vps-35: (RNAi) WBPaper00005654
- alg-1: (RNAi) WBPaper00005654
- gcy-33: (RNAi) WBPaper00036429
- mlt-3: (RNAi) WBPaper00005654
- spl-1: (allele) WB:WBVar00249715; (RNAi) WBPaper00005654
- npp-3: (RNAi) WBPaper00005654
- syx-18: (RNAi) WBPaper00005654
- unc-116: (allele) WBPaper00045871
- C25A1.16: (RNAi) WBPaper00004402
- sdha-1: (RNAi) WBPaper00005654
- cox-6B: (RNAi) WBPaper00005654
- sft-4: (RNAi) WBPaper00005654; (RNAi) WBPaper00025129
- col-177: (RNAi) WBPaper00005654
- dnc-1: (RNAi) WBPaper00005654
- tln-1: (RNAi) WBPaper00005654
- tra-1: (RNAi) WBPaper00005654
- mrpl-41: (RNAi) WBPaper00005654
- slcf-1 (MFS domain-containing protein): (RNAi) WBPaper00005654
- taf-1: (RNAi) WBPaper00004402
- natc-1: (RNAi) WBPaper00005654
- bbln-1: (RNAi) WBPaper00005654
- nola-3: (RNAi) WBPaper00004402
- copz-1: (RNAi) WBPaper00005654
- mua-3: (RNAi) WBPaper00040284
- vps-37: (RNAi) WBPaper00005654
- ddl-3: (RNAi) WBPaper00005654
- rle-1: (RNAi) WBPaper00005654
- mdt-15: (allele) WBPaper00031850; (RNAi) WBPaper00005654; (RNAi) WBPaper00024497; 2 more
- C24G6.8: (RNAi) WBPaper00005654
- T06A10.2: (RNAi) WBPaper00005654
- F10E7.9: (RNAi) WBPaper00005654
- Y51H7C.41: (RNAi) WBPaper00005654
- sucg-1: (RNAi) WBPaper00005654
- nhx-2 (Na(+)/H(+) exchanger protein 2): (RNAi) WBPaper00006186; (RNAi) WBPaper00046120
- cct-2: (RNAi) WBPaper00005654
- cox-5B: (RNAi) WBPaper00004402
- ZK1236.5: (RNAi) WBPaper00005654
- mrpl-50: (RNAi) WBPaper00005654
- cogc-4: (RNAi) WBPaper00005654
- prp-8: (RNAi) WBPaper00005654
- C52E4.12: (RNAi) WBPaper00036429
- mvk-1: (RNAi) WBPaper00005654
- miz-1: (RNAi) WBPaper00024497
- Y116A8C.50: (RNAi) WBPaper00005654
- sqv-2: (RNAi) WBPaper00026630
- cct-1 (T-complex protein 1 subunit alpha): (RNAi) WBPaper00005654
- pcf-11: (RNAi) WBPaper00005654
- rpn-11: (RNAi) WBPaper00005654
- arx-2: (RNAi) WBPaper00005654
- lag-2: (allele) WB:WBVar00274938; (allele) WB:WBVar00274939
- peb-1: (RNAi) WBPaper00005654
- tag-335: (RNAi) WBPaper00005654
- toc-1: (RNAi) WBPaper00005654
- osr-1: (RNAi) WBPaper00006395
- ttc-4 (Cns1/TTC4 wheel domain-containing protein): (RNAi) WBPaper00005654
- T24B8.7: (RNAi) WBPaper00005654
- scc-2: (RNAi) WBPaper00005654
- ech-6: (RNAi) WBPaper00005654
- pbs-6: (RNAi) WBPaper00005654
- duox-2: (RNAi) WBPaper00004841
- F28C6.8: (RNAi) WBPaper00005654
- aps-1: (RNAi) WBPaper00005654
- skp-1: (RNAi) WBPaper00005654
- sdhd-1: (RNAi) WBPaper00005654
- qua-1: (RNAi) WBPaper00005654
- M03F4.6: (RNAi) WBPaper00005654
- ntfc-1: (RNAi) WBPaper00005654
- ribo-1: (RNAi) WBPaper00005654
- mrps-2: (RNAi) WBPaper00005654
- enol-1: (RNAi) WBPaper00005654
- dve-1: (RNAi) WBPaper00005654
- Y38E10A.33: (RNAi) WBPaper00005654
- zig-6: (RNAi) WBPaper00005654
- dyn-1: (RNAi) WBPaper00005654
- bli-3: (RNAi) WBPaper00004841
- mrps-14: (RNAi) WBPaper00005654
- fah-1: (RNAi) WBPaper00005654
- F48A9.6: (RNAi) WBPaper00024497
- fat-7: (RNAi) WBPaper00027707
- sars-2: (RNAi) WBPaper00005654
- cyk-1: (RNAi) WBPaper00005654
- sdhb-1: (RNAi) WBPaper00005654
- snr-3: (RNAi) WBPaper00005654
- drl-1 (Protein drl-1): (RNAi) WBPaper00005654
- ykt-6: (RNAi) WBPaper00005654
- unc-32: (RNAi) WBPaper00040284
- T24H10.1: (RNAi) WBPaper00005654
- gspd-1: (RNAi) WBPaper00005654
- mrps-10: (RNAi) WBPaper00005654
- vha-6 (V-type proton ATPase 116 kDa subunit a 3): (RNAi) WBPaper00005654
- lin-7: (RNAi) WBPaper00005654
- epg-5: (RNAi) WBPaper00005654
- pdi-2 (Protein disulfide-isomerase 2): (RNAi) WBPaper00005654
- agef-1: (RNAi) WBPaper00004402
- unc-89: (allele) WB:WBVar00144017
- rpt-6: (RNAi) WBPaper00005654
- usp-39: (RNAi) WBPaper00005654
- klo-1: (RNAi) WBPaper00037595
- mrp-5: (RNAi) WBPaper00005654
- ZK1127.4: (RNAi) WBPaper00005654
- ulp-2: (RNAi) WBPaper00005654
- mct-6 (Major facilitator superfamily (MFS) profile domain-containing protein): (RNAi) WBPaper00005654
- vha-4: (RNAi) WBPaper00005654
- mrpl-37: (RNAi) WBPaper00005654
- vars-1: (RNAi) WBPaper00005654
- sec-62: (RNAi) WBPaper00005654
- rog-1: (RNAi) WBPaper00036021
- lmp-1: (RNAi) WBPaper00005654
- cox-15: (RNAi) WBPaper00005654
- cyp-13A8: (RNAi) WBPaper00005654
- rpn-6.1: (RNAi) WBPaper00005654
- bus-24: (RNAi) WBPaper00005654
- H41C03.1: (RNAi) WBPaper00005654
- F09E5.11: (RNAi) WBPaper00005654
- cye-1 (G1/S-specific cyclin-E): (RNAi) WBPaper00004402
- F45H10.2: (RNAi) WBPaper00005654

Further genes annotated to more specific terms (10):
- C28A5.t2 (tRNA-Arg)
- cam-1 (Tyrosine-protein kinase receptor cam-1)
- cam-2
- ceh-10 (Homeobox protein ceh-10)
- ceh-43 (Homeobox domain-containing protein;Homeobox protein ceh-43)
- epi-1 (Laminin-like protein epi-1)
- pdi-6 (Protein disulfide-isomerase A6 homolog)
- polq-1 (DNA polymerase theta)
- syc-1
- vab-8 (Kinesin-like protein vab-8)

Phenotype: clear
Animals appear unusually transparent when compared to control.
Identifier: WBPhenotype:0001010
Parent terms: is a organism pigmentation phenotype
Child terms with annotated genes: clear larva (10)
